positive regulation of glomerular filtration
Homo sapiens, miEAA, miRPathDB GO Biological process mature

microRNAs (2):
hsa-miR-20a-5p, hsa-miR-130a-3p
